Organism: Caenorhabditis elegans
Source: WormBase phenotype annotations

Genes whose perturbation gives this phenotype (7):
- F10C2.10 (ncRNA): (allele) WBPaper00037875
- F10C2.3 (Sulfatase domain-containing protein): (allele) WBPaper00037875
- glt-6 (Putative sodium-dependent excitatory amino acid transporter glt-6): (allele) WBPaper00030901
- mec-4 (Degenerin mec-4): (allele) WBPaper00049074
- pkc-1 (Protein kinase C;Protein kinase C-like 1B): (allele) WBPaper00037875; (RNAi) WBPaper00037875
- unc-31 (Calcium-dependent secretion activator): (allele) WBPaper00030754
- unc-93 (Putative potassium channel regulatory protein unc-93): (allele) WBPaper00000486

Further genes annotated to more specific terms (37):
arf-5, atat-2, catp-1, cdk-5, ddo-3, deg-1, delm-1, dig-1, eat-4, eat-6, F53A3.7, glr-1, glr-2, heri-1, itr-1, kel-3, kvs-1, let-23, let-60, lin-45, lrp-2, mboa-6, mec-12, mec-17, mpk-1,
mps-1, osm-3, osm-9, R186.13, rgs-3, shw-3, sol-1, stg-2, tba-6, tba-9, tbb-4, tpa-1

Phenotype: nose touch variant
Variations in the ability of an animal to respond with characteristic backward movement after a nose-on collision with an object compared to control. In C. elegans, this phenotype is usually assayed via stroking with a hair or similar fiber on the anterior most tip of the animal.
Identifier: WBPhenotype:0004026
Parent terms: is a mechanosensation variant
Child terms with annotated genes: nose touch defective (35); nose touch hypersensitive (2)
